Phenotype: budding: abnormal
Species: Saccharomyces cerevisiae S288C
Database: Saccharomyces Genome Database phenotype annotations
Description: The formation of a bud, which develops into a daughter cell during asexual reproduction.

Genes whose perturbation gives this phenotype (61):
- ACK1 (Ack1p): overexpression, classical genetics, see Table S7 for more details PMID:16455487
- ADY4 (Ady4p): overexpression, classical genetics, see Table S7 for more details PMID:16455487
- AIM44 (Aim44p): null, classical genetics, rebudding within the old division site results in the appearance of multiple concentric collars of c PMID:25416945; reduction of function, classical genetics, rebudding within the old division site, results in the appearance of multiple concentric collars of  PMID:25416945
- BEM2 (GTPase-activating protein BEM2): null, classical genetics, subset of larger cells (~24%) exhibit severe defects in bud formation PMID:32528053
- BSP1 (Bsp1p): overexpression, classical genetics, see Table S7 for more details PMID:16455487
- BTN2 (Btn2p): overexpression, classical genetics, see Table S7 for more details PMID:16455487
- BUD14 (protein phosphatase regulator BUD14): overexpression, classical genetics, see Table S7 for more details PMID:16455487
- BUD3 (Bud3p): overexpression, classical genetics, see Table S7 for more details PMID:16455487
- CCW12 (Ccw12p): null, classical genetics, Cells have disturbed budding direction PMID:34575807
- CCZ1 (Ccz1p): overexpression, classical genetics, see Table S7 for more details PMID:16455487
- CDC11 (septin CDC11): overexpression, classical genetics, see Table S7 for more details PMID:16455487
- CDC48 (AAA family ATPase CDC48): overexpression, classical genetics, see Table S7 for more details PMID:16455487
- CIK1 (Cik1p): null, classical genetics, increased percentage of large-budded cells PMID:10087265
- CLB3 (B-type cyclin CLB3): overexpression, classical genetics, see Table S7 for more details PMID:16455487
- COS111 (Cos111p): overexpression, classical genetics, see Table S7 for more details PMID:16455487
- COX20 (Cox20p): overexpression, classical genetics, see Table S7 for more details PMID:16455487
- DSK2 (ubiquitin domain-containing protein DSK2): overexpression, classical genetics, see Table S7 for more details PMID:16455487
- ECM33 (Ecm33p): null, classical genetics, Altered bud direction; bud/mother cell size ratio significantly decreased; ratio of cells with large PMID:34575807
- EGT2 (Egt2p): null, classical genetics, Mother cells frequently start next budding cycle while still attached to old daughter cells PMID:34575807
- FCP1 (protein serine/threonine phosphatase): overexpression, classical genetics, see Table S7 for more details PMID:16455487
- FRS1 (phenylalanine--tRNA ligase subunit beta): overexpression, classical genetics, see Table S7 for more details PMID:16455487
- GDS1 (Gds1p): overexpression, classical genetics, see Table S7 for more details PMID:16455487
- GIC2 (Gic2p): overexpression, classical genetics, see Table S7 for more details PMID:16455487
- GZF3 (Gzf3p): overexpression, classical genetics, see Table S7 for more details PMID:16455487
- HRT3 (SCF ubiquitin ligase complex subunit HRT3): overexpression, classical genetics, see Table S7 for more details PMID:16455487
- HSE1 (ESCRT-0 subunit protein HSE1): overexpression, classical genetics, see Table S7 for more details PMID:16455487
- HSL1 (protein kinase HSL1): overexpression, classical genetics, see Table S7 for more details PMID:16455487
- HSP82 (Hsp90 family chaperone HSP82): conditional, classical genetics, elevated temperature (37.5°C), multibudded PMID:8121410
- KAR1 (Kar1p): overexpression, classical genetics, see Table S7 for more details PMID:16455487
- KEL1 (Kel1p): overexpression, classical genetics, see Table S7 for more details PMID:16455487
- MCD1 (kleisin alpha): overexpression, classical genetics, see Table S7 for more details PMID:16455487
- MDM30 (SCF ubiquitin ligase complex subunit MDM30): overexpression, classical genetics, see Table S7 for more details PMID:16455487
- MSA1 (Msa1p): overexpression, classical genetics, see Table S7 for more details PMID:16455487
- MYO5 (myosin 5): reduction of function, classical genetics, myo3Δ background; almost 80% of small budded cells exhibited clearly depolarized actin cytoskeleton  PMID:16478726; reduction of function, classical genetics, myo3Δ background; nearly 30% of small budded cells exhibited depolarized cytoskeleton PMID:16478726
- NAP1 (histone chaperone NAP1): null, classical genetics, rebudding within the old division site, results in the appearance of multiple concentric collars of  PMID:25416945
- NBA1 (Nba1p): null, classical genetics, rebudding within the old division site, results in the frequent appearance of multiple concentric co PMID:25416945
- NIS1 (Nis1p): null, classical genetics, rebudding within the old division site, results in the appearance of multiple concentric collars of  PMID:25416945
- NNK1 (protein kinase NNK1): overexpression, classical genetics, see Table S7 for more details PMID:16455487
- PEX2 (ubiquitin-protein ligase peroxin 2): overexpression, classical genetics, see Table S7 for more details PMID:16455487
- POL32 (DNA polymerase delta subunit POL32): overexpression, classical genetics, see Table S7 for more details PMID:16455487
- PUF4 (Puf4p): overexpression, classical genetics, see Table S7 for more details PMID:16455487
- RED1 (Red1p): overexpression, classical genetics, see Table S7 for more details PMID:16455487
- RFA1 (replication factor A subunit protein RFA1): reduction of function, classical genetics, UV irradiation, earlier bud emergence; 70 minutes sooner that UV-irradiated wt cells PMID:8836179
- RGA1 (GTPase-activating protein RGA1): null, classical genetics, repetitive budding from the same site, forming a new septin ring within the old septin ring; referre PMID:18166650; null, homozygous diploid, displays a rebudding-within-the-old-division-site phenotype, but to a lesser extent than haploid nul PMID:18166650; null, classical genetics, rebudding within the old division site, results in the frequent appearance of multiple concentric co PMID:25416945
- RGR1 (Rgr1p): overexpression, classical genetics, see Table S7 for more details PMID:16455487
- RPS7A (40S ribosomal protein eS7 RPS7A): overexpression, classical genetics, see Table S7 for more details PMID:16455487
- RRM3 (DNA helicase): overexpression, classical genetics, see Table S7 for more details PMID:16455487
- SGV1 (cyclin-dependent serine/threonine protein kinase SGV1): overexpression, classical genetics, see Table S7 for more details PMID:16455487
- SHS1 (septin SHS1): overexpression, classical genetics, see Table S7 for more details PMID:16455487
- SKN7 (kinase-regulated stress-responsive transcription factor SKN7): overexpression, classical genetics, see Table S7 for more details PMID:16455487
- SKP2 (putative SCF ubiquitin ligase complex subunit SKP2): overexpression, classical genetics, see Table S7 for more details PMID:16455487
- SLI15 (Sli15p): overexpression, classical genetics, see Table S7 for more details PMID:16455487
- SPC29 (Spc29p): overexpression, classical genetics, see Table S7 for more details PMID:16455487
- SPC42 (Spc42p): overexpression, classical genetics, see Table S7 for more details PMID:16455487
- SPO13 (Spo13p): overexpression, classical genetics, see Table S7 for more details PMID:16455487
- SPT23 (Spt23p): overexpression, classical genetics, see Table S7 for more details PMID:16455487
- SWI4 (SBF complex DNA-binding subunit SWI4): overexpression, classical genetics, see Table S7 for more details PMID:16455487
- YDR249C (uncharacterized protein): overexpression, classical genetics, see Table S7 for more details PMID:16455487
- YHP1 (Yhp1p): overexpression, classical genetics, see Table S7 for more details PMID:16455487
- YPK1 (serine/threonine protein kinase YPK1): overexpression, classical genetics, see Table S7 for more details PMID:16455487
- YRO2 (Yro2p): overexpression, classical genetics, see Table S7 for more details PMID:16455487
